Regulator (lncRNA or gene): DINOL (damage induced long noncoding RNA)
Species: Homo sapiens
Database: LncTarD

Positively regulated targets (1):
- TP53 (tumor protein p53): Cervical cancer, transcriptional regulation, chemosensitivity(+);ATM/CHK2 signaling pathway(+);tumorigenesis(+); PMID 32546626
